Organism: Homo sapiens
Source: Enrichr library Rare Diseases GeneRIF ARCHS4 Predictions
Set type: genes associated with a disease
Resource: https://www.ncbi.nlm.nih.gov/gene/about-generif

Genes (200):
ABHD2 ABR ACSL1 ACTR2 ADAR ADD1 AGPAT3 AHNAK AP5B1 APLP2 AQP9 ARAP1 ARF3 ARHGAP26 ARHGAP31 ARHGEF11 ARHGEF2 ARL8A ATP6V1B2 ATRN ATXN7L3 B4GALT5 BACH1 CAMKK2 CCR1
CDC42BPB CDC50A CHMP4B CHST15 CLTC CPD CR1 CSF2RB CTSS CTSZ CYBB DDX17 DDX60L DENND5A DIP2B DNAJB2 DNAJC5 DYSF EFR3A EHBP1L1 ELF4 EPB41L3 FAM168A FAM168B FCGRT
FGL2 FOXO4 FPR2 GAA GAK GAS7 GLT1D1 GNAI2 GNB1 GNS GPR107 GRINA HCK IDS IFNGR2 IGF2R IL13RA1 IL17RA IL6R IQGAP1 IQSEC1 ISY1-RAB43 ITGAX ITM2B ITPK1
KDM7A KIAA0513 KLF13 LAMP1 LILRB3 LIMK2 LITAF LRP1 LRP10 LYN LYST MAN2B1 MAPKAPK2 MARF1 MCL1 MEGF9 MGAM MGAT1 MINK1 MNDA MPEG1 MTMR10 MTPN MXD1 MYH9
MYO5A MYO9B N4BP1 NACC2 NADK NAMPT NCF2 NCOA4 NDFIP1 NDST1 NFE2L1 NIBAN1 NLRC4 NOTCH2 NPL NPTN NUCB1 OGFR OGFRL1 PACSIN2 PAFAH1B1 PBX2 PCNX1 PHC2 PICALM
PIK3R5 PILRA PIP5K1C PLEKHM2 PLEKHO2 PLXNC1 PNPLA6 PPP1R9B PPP3R1 PREX1 PRKACA PRKAR1A PRKCD PSAP PTPRJ RAB35 RAB5B RALGDS RAPGEF1 RASSF2 RNF11 RNF149 RXRA SBNO2 SCARB2
SEC14L1 SECTM1 SH3BP5L SIGLEC9 SIK3 SIRPA SLC15A3 SLC36A1 SLC6A6 SMCHD1 SORT1 SPTAN1 SSH2 STAT6 STK40 TAOK2 TBC1D2B TECPR2 TEP1 TFE3 TGOLN2 TLN1 TLR1 TLR2 TLR4
TLR6 TLR8 TMBIM1 TMEM127 TMEM63B TNFRSF10C TOLLIP TPCN1 TRANK1 TRAPPC10 TRIM25 TRIP12 UPF1 USP12 USP32 VASP VNN2 WBP2 WDFY3 WDR26 WDTC1 XPO6 YWHAG ZDHHC5 ZER1

Set: Dementia familial British
